Relations of Homo sapiens NOC2L in curated interaction databases, through Pathway Commons

NOC2L interacts with AATF (BioGRID) [PMID 26344197]; ADARB1 (BioGRID) [PMID 33961781]; ANLN (BioGRID) [PMID 31586073]; ANOS1 (BioGRID) [PMID 33961781]; APEX1 (BioGRID) [PMID 34079125]; APOBEC3C (BioGRID) [PMID 33961781]; APP (BioGRID) [PMID 21832049]; ARHGAP24 (BioGRID) [PMID 36168627]; ATN1 (BioGRID/HPRD) [PMID 16713569]; ATP2A1 (BioGRID) [PMID 34079125]; ATXN7 (IntAct/BioGRID) [PMID 21078624]; AURKB (BioGRID) [PMID 20959462]; BIRC3 (BioGRID) [PMID 30948266]; BRD4 (BioGRID) [PMID 30554943]; BRF2 (IntAct/BioGRID) [PMID 17353931]; C11orf52 (BioGRID) [PMID 34079125]; CCDC102A (BioGRID) [PMID 33961781]; CCDC137 (BioGRID) [PMID 33961781]; CCDC8 (BioGRID) [PMID 24711643]; CDKL2 (IntAct/BioGRID) [PMID 32707033]; CEBPZ (BioGRID) [PMID 26344197, 33961781]; CFTR (IntAct) [PMID 36012204]; CHD3 (BioGRID) [PMID 28977666]; CHD4 (BioGRID) [PMID 28977666]; CHMP4C (BioGRID) [PMID 31586073].
NOC2L interacts with CIT (BioGRID) [PMID 31586073]; CLEC4D (BioGRID) [PMID 34709727]; CLEC4E (BioGRID) [PMID 34709727]; CLPP (BioGRID) [PMID 32628020]; COIL (BioGRID) [PMID 34079125]; CPNE2 (IntAct/BioGRID) [PMID 28514442, 33961781]; CTBP1 (IntAct) [PMID 31041561]; CTSS (BioGRID) [PMID 34709727]; CUL7 (BioGRID) [PMID 24711643]; DDA1 (BioGRID) [PMID 37689310]; DDRGK1 (BioGRID) [PMID 32807901]; DDX18 (BioGRID) [PMID 26344197]; DDX21 (BioGRID) [PMID 33961781]; DDX23 (BioGRID) [PMID 34079125]; DDX24 (BioGRID) [PMID 26344197]; DDX31 (BioGRID) [PMID 26344197]; DDX52 (BioGRID) [PMID 26344197]; DDX54 (BioGRID) [PMID 26344197]; DDX56 (BioGRID) [PMID 26344197]; DERL1 (BioGRID) [PMID 34079125]; DGCR8 (BioGRID) [PMID 33961781]; DGKZ (BioGRID) [PMID 33961781]; DHX15 (BioGRID) [PMID 26344197]; DHX40 (BioGRID) [PMID 34079125]; DKC1 (BioGRID) [PMID 26344197].
NOC2L interacts with DNAJB6 (BioGRID) [PMID 33957083]; DNAJC28 (BioGRID) [PMID 33957083]; DNAJC9 (BioGRID) [PMID 33957083]; DOT1L (BioGRID) [PMID 35850772]; DPP4 (BioGRID) [PMID 34709727]; DYNLT1 (BioGRID) [PMID 28718761]; E2F3 (IntAct) [PMID 22157815]; EBNA1BP2 (BioGRID) [PMID 26344197]; EDA (BioGRID) [PMID 26186194]; EED (IntAct/BioGRID) [PMID 24457600, 26496610]; EEF1AKMT3 (BioGRID) [PMID 33961781]; EIF2AK2 (IntAct/BioGRID) [PMID 32707033]; EMD (BioGRID) [PMID 34079125]; ESR1 (IntAct/BioGRID) [PMID 31527615]; ESR2 (BioGRID) [PMID 29509190]; EZH2 (BioGRID) [PMID 27634302]; FARP1 (IntAct/BioGRID) [PMID 32203420]; FARP2 (IntAct/BioGRID) [PMID 32203420]; FBL (BioGRID) [PMID 26344197, 34079125]; FGF13 (BioGRID) [PMID 33961781]; FGF3 (IntAct/BioGRID) [PMID 28514442, 33961781]; FGF8 (IntAct/BioGRID) [PMID 28514442, 33961781]; FGFBP1 (BioGRID) [PMID 33961781]; FGFR3 (IntAct/BioGRID) [PMID 35384245]; FKBP5 (BioGRID) [PMID 35271311].
NOC2L interacts with FLT1 (IntAct/BioGRID) [PMID 35384245]; FLT3 (IntAct/BioGRID) [PMID 35384245]; FOXB1 (IntAct/BioGRID) [PMID 25609649]; FOXL1 (IntAct/BioGRID) [PMID 25609649]; FOXQ1 (IntAct/BioGRID) [PMID 25609649]; FSCN1 (BioGRID) [PMID 31298480]; FTSJ3 (BioGRID) [PMID 26344197]; FURIN (BioGRID) [PMID 34709727]; FZR1 (BioGRID) [PMID 33306668]; GIPC1 (IntAct) [PMID 17353931]; GLYR1 (BioGRID) [PMID 26344197]; GOLGA7 (BioGRID) [PMID 33961781]; GRB7 (IntAct/BioGRID) [PMID 31980649, 34718347]; GRWD1 (BioGRID) [PMID 26344197, 29991511]; GTPBP4 (BioGRID) [PMID 26344197]; H1-2 (BioGRID) [PMID 33961781]; H1-4 (BioGRID) [PMID 33961781]; H1-6 (IntAct/BioGRID) [PMID 24981860]; H2AB2 (BioGRID) [PMID 33961781]; H2AB3 (BioGRID) [PMID 33961781]; H2AC11 (BioGRID) [PMID 33961781]; H2AC13 (BioGRID) [PMID 33961781]; H2AC15 (BioGRID) [PMID 33961781]; H2AC16 (BioGRID) [PMID 33961781]; H2AC17 (BioGRID) [PMID 33961781].
NOC2L interacts with H2AC18 (BioGRID) [PMID 16322561]; H2AC19 (BioGRID) [PMID 16322561]; H2AC4 (BioGRID) [PMID 27248496]; H2AC8 (BioGRID) [PMID 27248496]; H2BC21 (BioGRID) [PMID 35271311]; H2BP1 (BioGRID) [PMID 16322561]; H3-3A (IntAct) [PMID 16322561]; H3-3B (IntAct) [PMID 16322561]; H3-4 (BioGRID) [PMID 16322561]; H3C1 (IntAct) [PMID 16322561]; H3C10 (IntAct) [PMID 16322561]; H3C11 (IntAct) [PMID 16322561]; H3C12 (IntAct) [PMID 16322561]; H3C13 (IntAct) [PMID 16322561]; H3C14 (IntAct) [PMID 16322561]; H3C15 (IntAct) [PMID 16322561]; H3C2 (IntAct) [PMID 16322561]; H3C3 (IntAct) [PMID 16322561]; H3C4 (IntAct) [PMID 16322561]; H3C6 (IntAct) [PMID 16322561]; H3C7 (IntAct) [PMID 16322561]; H3C8 (IntAct) [PMID 16322561]; H4C1 (BioGRID) [PMID 16322561, 30804502]; H4C11 (BioGRID) [PMID 16322561, 30804502]; H4C12 (BioGRID) [PMID 16322561, 30804502].
NOC2L interacts with H4C13 (BioGRID) [PMID 16322561, 30804502]; H4C14 (BioGRID) [PMID 16322561, 30804502]; H4C15 (BioGRID) [PMID 16322561, 30804502]; H4C16 (BioGRID) [PMID 16322561, 30804502]; H4C2 (BioGRID) [PMID 16322561, 30804502]; H4C3 (BioGRID) [PMID 16322561, 30804502]; H4C4 (BioGRID) [PMID 16322561, 30804502]; H4C5 (BioGRID) [PMID 16322561, 30804502]; H4C6 (BioGRID) [PMID 16322561, 30804502]; H4C8 (BioGRID) [PMID 16322561, 30804502]; H4C9 (BioGRID) [PMID 16322561, 30804502]; HES6 (BioGRID) [PMID 33961781]; HIF1AN (IntAct/BioGRID) [PMID 26972000]; HNRNPH1 (BioGRID) [PMID 26760575]; HNRNPU (IntAct/BioGRID) [PMID 26496610]; HOOK1 (BioGRID) [PMID 28718761]; IFI16 (IntAct/BioGRID) [PMID 25665578, 25693804, 31665637]; IFITM1 (BioGRID) [PMID 34709727]; ILF2 (BioGRID) [PMID 26186194]; ILF3 (BioGRID) [PMID 33961781]; ILK (IntAct/BioGRID) [PMID 17353931]; JAK1 (BioGRID) [PMID 24413661]; JUN (IntAct) [PMID 25609649]; KBTBD4 (BioGRID) [PMID 33417871]; KIF14 (BioGRID) [PMID 31586073].
NOC2L interacts with KIF23 (BioGRID) [PMID 31586073]; KLHL20 (BioGRID) [PMID 33961781]; LGALS9 (BioGRID) [PMID 31995728]; LIN28A (BioGRID) [PMID 33961781]; LMBR1L (BioGRID) [PMID 31073040]; LRIF1 (IntAct/BioGRID/HPRD) [PMID 16189514]; LYAR (BioGRID) [PMID 33961781]; LYN (BioGRID) [PMID 34079125]; MACROH2A2 (BioGRID) [PMID 33961781]; MAGEB10 (IntAct/BioGRID) [PMID 28514442, 33961781]; MAGEB2 (BioGRID) [PMID 33961781]; MAGED1 (IntAct/BioGRID) [PMID 17353931]; MAK16 (IntAct/BioGRID) [PMID 28514442, 33961781]; MAP2K1 (IntAct/BioGRID) [PMID 31980649]; MAP3K14 (IntAct/BioGRID) [PMID 32707033]; MARCKS (BioGRID) [PMID 34079125]; MDM2 (BioGRID) [PMID 24413661]; MECP2 (IntAct/BioGRID) [PMID 28514442, 33961781]; MEN1 (BioGRID) [PMID 35850772]; MNDA (IntAct/BioGRID) [PMID 25665578]; MOV10 (BioGRID) [PMID 22658674]; MPG (BioGRID) [PMID 23537643]; MRPL3 (BioGRID) [PMID 24981860]; MRTO4 (BioGRID) [PMID 26344197]; MTF1 (BioGRID) [PMID 28416769].
NOC2L interacts with MYC (IntAct/BioGRID) [PMID 17353931, 29467282, 36424410]; MYO3B (IntAct/BioGRID) [PMID 32707033]; NEIL1 (BioGRID) [PMID 33961781]; NIFK (BioGRID) [PMID 26344197, 34079125]; NLE1 (BioGRID) [PMID 37689310]; NOC3L (BioGRID) [PMID 33961781]; NOG (BioGRID) [PMID 33961781]; NOL6 (BioGRID) [PMID 26344197]; NOP2 (BioGRID) [PMID 26344197, 33961781]; NOP56 (IntAct/BioGRID) [PMID 26496610, 34079125]; NPM1 (IntAct/BioGRID) [PMID 26186194, 28514442, 33961781]; NPM3 (BioGRID) [PMID 33961781]; NR2C2 (BioGRID) [PMID 30463901]; NSA2 (BioGRID) [PMID 26344197]; NTRK1 (BioGRID) [PMID 25921289]; NUP43 (BioGRID) [PMID 37689310]; NUPR1 (BioGRID) [PMID 32780723]; NXF1 (BioGRID) [PMID 22658674]; OBSL1 (BioGRID) [PMID 24711643]; P2RY6 (IntAct/BioGRID) [PMID 30833792]; PANX1 (BioGRID) [PMID 34079125]; PARP1 (BioGRID) [PMID 34079125]; PBXIP1 (BioGRID) [PMID 33961781]; PDCD11 (BioGRID) [PMID 33961781]; PDGFB (IntAct/BioGRID) [PMID 28514442, 33961781].
NOC2L interacts with PES1 (BioGRID) [PMID 25825154, 26344197]; PHLDA3 (IntAct) [PMID 17353931]; PLEKHA4 (BioGRID) [PMID 31091453]; PLEKHO1 (IntAct/BioGRID) [PMID 28514442, 33961781]; POLR1E (BioGRID) [PMID 34079125]; POLR1G (BioGRID) [PMID 34079125]; PPIB (IntAct/BioGRID) [PMID 30021884]; PPP1CA (BioGRID) [PMID 10637318]; PRC1 (BioGRID) [PMID 31586073]; PRKCI (IntAct/BioGRID) [PMID 31980649]; PRKCZ (IntAct/BioGRID) [PMID 31980649]; PRKRA (BioGRID) [PMID 33961781]; PTEN (BioGRID) [PMID 30631154]; PUM3 (BioGRID) [PMID 26344197]; PURG (BioGRID) [PMID 33961781]; PYHIN1 (BioGRID) [PMID 28077445]; RAC1 (IntAct/BioGRID) [PMID 31980649]; RANBP9 (BioGRID) [PMID 35833506]; RARA (BioGRID) [PMID 26186194, 28514442, 33961781]; RBFOX1 (BioGRID/HPRD) [PMID 16713569]; RBM34 (IntAct/BioGRID) [PMID 28514442, 33961781]; RBM4B (BioGRID) [PMID 33961781]; RCHY1 (BioGRID) [PMID 34091597]; RIGI (BioGRID) [PMID 32513696]; RNF2 (BioGRID) [PMID 24457600].
NOC2L interacts with RNF4 (BioGRID) [PMID 29180619]; RPF2 (BioGRID) [PMID 26344197]; RPL10A (BioGRID) [PMID 33961781]; RPL11 (BioGRID) [PMID 33961781]; RPL13 (BioGRID) [PMID 33961781]; RPL13A (BioGRID) [PMID 33961781]; RPL15 (BioGRID) [PMID 33961781]; RPL17 (BioGRID) [PMID 33961781]; RPL18 (IntAct/BioGRID) [PMID 28514442, 33961781]; RPL18A (IntAct/BioGRID) [PMID 26344197, 28514442, 33961781]; RPL19 (BioGRID) [PMID 33961781]; RPL22 (BioGRID) [PMID 33961781]; RPL23AP32 (BioGRID) [PMID 33961781]; RPL26L1 (BioGRID) [PMID 33961781]; RPL27 (BioGRID) [PMID 26344197]; RPL28 (BioGRID) [PMID 33961781]; RPL3 (BioGRID) [PMID 33961781]; RPL31 (BioGRID) [PMID 34079125]; RPL35 (BioGRID) [PMID 33961781]; RPL36 (BioGRID) [PMID 33961781]; RPL4 (BioGRID) [PMID 33961781]; RPL7A (BioGRID) [PMID 33961781]; RPL7L1 (BioGRID) [PMID 33961781]; RPL8 (BioGRID) [PMID 33961781]; RPLP0 (BioGRID) [PMID 33961781].
NOC2L interacts with RPN1 (BioGRID) [PMID 34079125]; RPS13 (BioGRID) [PMID 33961781]; RPS14 (IntAct/BioGRID) [PMID 28514442, 33961781]; RPS24 (BioGRID) [PMID 34079125]; RPS6 (IntAct/BioGRID) [PMID 29568061, 33961781, 34079125]; RPS6KA6 (IntAct/BioGRID) [PMID 32707033]; RRP12 (BioGRID) [PMID 26344197]; RRP1B (IntAct) [PMID 20926688]; RRP8 (IntAct/BioGRID) [PMID 28514442, 33961781]; RRS1 (BioGRID) [PMID 26344197]; RTN1 (BioGRID) [PMID 33961781]; SCARB2 (IntAct/BioGRID) [PMID 30833792]; SCN3B (IntAct/BioGRID) [PMID 28514442, 33961781]; SDAD1 (BioGRID) [PMID 26344197]; SH2D3C (IntAct/BioGRID) [PMID 31980649]; SHMT2 (BioGRID) [PMID 22658674]; SIRT6 (BioGRID) [PMID 34244565]; SIRT7 (BioGRID) [PMID 22586326]; SNIP1 (BioGRID) [PMID 30404004]; SPRTN (BioGRID) [PMID 33567341]; SRP14 (BioGRID) [PMID 33961781]; SRPK1 (IntAct/BioGRID) [PMID 32707033]; SRPK2 (IntAct/BioGRID) [PMID 32707033, 33961781]; SRPK3 (IntAct/BioGRID) [PMID 32707033]; SRSF5 (BioGRID) [PMID 33961781].
NOC2L interacts with SRSF6 (BioGRID) [PMID 33961781]; STAU1 (BioGRID) [PMID 30948266]; SYK (IntAct/BioGRID) [PMID 32707033]; TBL3 (BioGRID) [PMID 26344197]; TECTB (BioGRID) [PMID 33961781]; TIPARP (BioGRID) [PMID 35439318]; TMPRSS11B (BioGRID) [PMID 34709727]; TOP3B (BioGRID) [PMID 34709727]; TP53 (IntAct/BioGRID) [PMID 16322561, 20959462]; TPST2 (BioGRID) [PMID 33961781]; TRIM67 (BioGRID) [PMID 36215168]; UBXN6 (BioGRID) [PMID 33961781]; USP53 (BioGRID) [PMID 35654790]; VCP (BioGRID) [PMID 29540532]; VSIG4 (BioGRID) [PMID 33961781]; WDR36 (BioGRID) [PMID 26344197]; WTAP (BioGRID) [PMID 29489750]; XPO1 (BioGRID) [PMID 26673895]; ZBTB38 (BioGRID) [PMID 26186194]; ZC3H10 (BioGRID) [PMID 33961781]; ZC3H18 (BioGRID) [PMID 29298432]; ZNF330 (BioGRID) [PMID 34079125]; ZNF346 (BioGRID) [PMID 33961781]; ZNF467 (BioGRID) [PMID 33961781]; ZNF48 (BioGRID) [PMID 33961781].
NOC2L interacts with ZNF512 (IntAct/BioGRID) [PMID 28514442, 33961781]; ZNF746 (BioGRID) [PMID 25315684]; ZNRD2 (BioGRID) [PMID 33961781].